Bevacizumab Action Pathway
Homo sapiens, SMPDB, Enrichment Map gene sets

Identifier: SMP0000420

Genes (3):
- FLT1 (fms related receptor tyrosine kinase 1)
- KDR (kinase insert domain receptor)
- VEGFA (vascular endothelial growth factor A)
